identical protein binding (part 4 of 4)
Homo sapiens, Gene Ontology annotations

Binding to an identical protein or proteins.

Identifier: GO:0042802
Synonyms: isoform-specific homophilic binding
Parent terms: is a protein binding
Child terms with annotated genes: protein homodimerization activity (723)
Aspect: molecular function
Further genes annotated only to more specific terms: 429
Evidence codes: EXP inferred from experiment; IBA biological aspect of ancestor; IDA direct assay; IEA electronic annotation; IMP mutant phenotype; IPI physical interaction; ISS sequence or structural similarity; NAS non-traceable author statement; TAS traceable author statement

Genes annotated directly, continued:
- NMI: enables, IPI with NMI PMID:21516116; IPI with NMI PMID:25416956; IPI with NMI PMID:32296183
- TRAF1: enables, IPI with TRAF1 PMID:25416956; IPI with TRAF1 PMID:27107012; IPI with TRAF1 PMID:8069916; IEA
- FXR2: enables, IPI with FXR2 PMID:16189514; IPI with FXR2 PMID:21446998; IPI with FXR2 PMID:25416956; IPI with FXR2 PMID:39251607
- ZNF48: enables, IPI with ZNF48 PMID:32296183
- MPZL1: enables, IPI with MPZL1 PMID:35922511
- VIM: enables, IPI with VIM PMID:15383276; IPI with VIM PMID:16169070; IPI with VIM PMID:17050693; IPI with VIM PMID:21900206; 1 more
- MRAP2: enables, IPI with MRAP2 PMID:19329486; IPI with MRAP2 PMID:20371771
- STAT4 (signal transducer and activator of transcription 4): enables, IPI with STAT4 PMID:18591661
- PRDX3: enables, IPI with PRDX3 PMID:21988832; IPI with PRDX3 PMID:25914057; IEA
- IRAK1 (interleukin 1 receptor associated kinase 1): enables, IPI with IRAK1 PMID:11397809
- HSP90AB1: enables, IPI with HSP90AB1 PMID:21183720; IPI with HSP90AB1 PMID:22939624; IPI with HSP90AB1 PMID:30382094
- RNF41: enables, IPI with RNF41 PMID:22493164; IPI with RNF41 PMID:25416956; IPI with RNF41 PMID:31515488; IEA
- NLRC4: enables, IPI with NLRC4 PMID:11374873; IPI with NLRC4 PMID:11390368; IPI with NLRC4 PMID:15882992; IEA
- DRAP1: enables, IPI with DRAP1 PMID:25416956; IPI with DRAP1 PMID:27107012
- KRTAP5-9: enables, IPI with KRTAP5-9 PMID:32296183
- DNPH1: enables, IPI with DNPH1 PMID:16189514; IPI with DNPH1 PMID:25416956; IPI with DNPH1 PMID:32296183; IEA
- SUN1: enables, IPI with SUN1 PMID:22632968; IPI with SUN1 PMID:33393904
- CD300LB: enables, IPI with CD300LB PMID:20959446; IPI with CD300LB PMID:29051512
- TRAF3: enables, IPI with TRAF3 PMID:32296183; IEA
- GCG: enables, IPI with GCG PMID:22212535
- ALDOA: enables, IPI with ALDOA PMID:10944123; IPI with ALDOA PMID:21988832; IPI with ALDOA PMID:25416956; IPI with ALDOA PMID:32296183
- FOXC2: enables, IPI with FOXC2 PMID:25609649
- PSME2: enables, IPI with PSME2 PMID:16189514; IPI with PSME2 PMID:32296183
- SLC16A2: enables, IDA PMID:19797118
- CREB1: enables, IPI with CREB1 PMID:20102225; IPI with CREB1 PMID:23661758; IPI with CREB1 PMID:25609649
- S100B: enables, IPI with S100B PMID:10913138; IPI with S100B PMID:17660747; IPI with S100B PMID:25416956; IPI with S100B PMID:26871637; 5 more
- GMDS: enables, IPI with GMDS PMID:16189514; IPI with GMDS PMID:25416956; IPI with GMDS PMID:31515488; IPI with GMDS PMID:32296183
- MS4A1: enables, IPI with MS4A1 PMID:32792392
- SNX8: enables, IPI with SNX8 PMID:23085988
- TRIM50: enables, IPI with TRIM50 PMID:22829933; IPI with TRIM50 PMID:32296183
- REG3A: enables, IPI with REG3A PMID:24256734
- DYNLT3: enables, IPI with DYNLT3 PMID:16189514; IPI with DYNLT3 PMID:25416956; IPI with DYNLT3 PMID:32296183; IEA
- PLPP4: enables, IPI with PLPP4 PMID:25416956; IPI with PLPP4 PMID:32296183
- PLP1: enables, IPI with PLP1 PMID:17962415
- EMG1: enables, IPI with EMG1 PMID:32296183
- PICK1: enables, IPI with PICK1 PMID:32296183; ISS
- MIF: enables, IPI with MIF PMID:20534506; IPI with MIF PMID:25416956; IPI with MIF PMID:31515488; IPI with MIF PMID:32296183
- NCR3: enables, IPI with NCR3 PMID:21444796; IPI with NCR3 PMID:22807449; IPI with NCR3 PMID:24275655
- GLE1: enables, IPI with GLE1 PMID:24243016
- CFHR2: enables, IPI with CFHR2 PMID:23487775; IPI with CFHR2 PMID:23728178; IPI with CFHR2 PMID:24260121; IEA
- APPL1: enables, IPI with APPL1 PMID:17502098; IPI with APPL1 PMID:17581628; IPI with APPL1 PMID:18034774; IPI with APPL1 PMID:25416956; 4 more
- ALK: enables, IPI with ALK PMID:25517749
- LUC7L: enables, IPI with LUC7L PMID:22365833
- CAPN3: enables, IPI with CAPN3 PMID:32296183
- XRN2: enables, IPI with XRN2 PMID:32296183
- NECTIN1: enables, IPI with NECTIN1 PMID:21982860; IPI with NECTIN1 PMID:22902367; IPI with NECTIN1 PMID:35922511; IEA
- RAF1: enables, IPI with RAF1 PMID:17979178; IPI with RAF1 PMID:20130576; IPI with RAF1 PMID:22169110; IPI with RAF1 PMID:22510884
- PTS: enables, IPI with PTS PMID:16169070; IPI with PTS PMID:16189514; IPI with PTS PMID:21516116; IPI with PTS PMID:24599843; 5 more
- ROBO1: enables, IDA PMID:12504588
- MCM10: enables, IPI with MCM10 PMID:17823614
- MUL1: enables, IPI with MUL1 PMID:18591963
- NDC80 (NDC80 kinetochore complex component): enables, IPI with NDC80 PMID:20360068; IPI with NDC80 PMID:25416956
- ZNF69: enables, IPI with ZNF69 PMID:32296183
- WLS: enables, IPI with WLS PMID:28734904
- STAC3: enables, IPI with STAC3 PMID:16189514; IPI with STAC3 PMID:25416956; IPI with STAC3 PMID:32296183
- BCL2: enables, IPI with BCL2 PMID:18835031; IPI with BCL2 PMID:9111042; IPI with BCL2 PMID:9463381
- NPL (N-acetylneuraminate pyruvate lyase): enables, IPI with NPL PMID:25416956; IPI with NPL PMID:32296183
- BTBD1: enables, IPI with BTBD1 PMID:32296183
- CD3E: enables, IDA PMID:14967045
- HNRNPA2B1 (heterogeneous nuclear ribonucleoprotein A2/B1): enables, IPI with HNRNPA2B1 PMID:23455423
- TMEM115: enables, IDA PMID:24806965
- KCTD13: enables, IPI with KCTD13 PMID:25416956; IPI with KCTD13 PMID:27152988; IPI with KCTD13 PMID:32296183; IEA
- MORC2: enables, IPI with MORC2 PMID:29440755
- TLE5 (TLE family member 5, transcriptional modulator): enables, IPI with TLE5 PMID:27107012; IPI with TLE5 PMID:32296183
- MYH9: enables, IPI with MYH9 PMID:22483112; IPI with MYH9 PMID:31837246
- CLEC17A: enables, IPI with CLEC17A PMID:32296183
- DCPS: enables, IPI with DCPS PMID:32296183
- KCTD6: enables, IPI with KCTD6 PMID:21472142; IPI with KCTD6 PMID:25416956; IPI with KCTD6 PMID:27152988; IPI with KCTD6 PMID:32296183; 1 more
- DCXR: enables, IPI with DCXR PMID:25416956; IPI with DCXR PMID:31515488; IPI with DCXR PMID:32296183
- ITGB3: enables, IPI with ITGB3 PMID:11606749; IPI with ITGB3 PMID:14681217; IPI with ITGB3 PMID:22178926
- UXS1: enables, IPI with UXS1 PMID:23656592
- EXOSC8: enables, IPI with EXOSC8 PMID:15231747; IPI with EXOSC8 PMID:25416956; IPI with EXOSC8 PMID:32296183
- SP1: enables, IPI with SP1 PMID:10393239; IPI with SP1 PMID:20211142
- ACYP2: enables, IPI with ACYP2 PMID:12374855; IPI with ACYP2 PMID:16084386
- KCNK16: enables, IDA PMID:36063992
- ARFIP2: enables, IPI with ARFIP2 PMID:25416956; IPI with ARFIP2 PMID:31515488; IPI with ARFIP2 PMID:32296183; IPI with ARFIP2 PMID:8670882
- HTRA1: enables, IPI with HTRA1 PMID:21297635; IPI with HTRA1 PMID:22578544; IPI with HTRA1 PMID:28642151
- MAPT: enables, IMP PMID:14769047; IDA PMID:15654759; IPI with MAPT PMID:16446437; IPI with MAPT PMID:17535890; 7 more
- DAZAP2: enables, IPI with DAZAP2 PMID:16189514; IPI with DAZAP2 PMID:25416956; IPI with DAZAP2 PMID:32296183
- RAB11FIP3: enables, IDA PMID:26258637
- AMELX: enables, IEA; ISS PMID:1734713
- SSBP1: enables, IPI with SSBP1 PMID:22453275; IPI with SSBP1 PMID:31550237
- DERL1: enables, IPI with DERL1 PMID:16186510
- CSPP1: enables, IPI with CSPP1 PMID:32453716
- INCA1 (inhibitor of CDK, cyclin A1 interacting protein 1): enables, IPI with INCA1 PMID:32296183
- ZDHHC17: enables, IPI with ZDHHC17 PMID:24705354
- RNF8: enables, IPI with RNF8 PMID:22980979; IPI with RNF8 PMID:32296183
- KCTD1: enables, IPI with KCTD1 PMID:25416956; IPI with KCTD1 PMID:27152988; IPI with KCTD1 PMID:32296183; IEA
- ALDH4A1: enables, IPI with ALDH4A1 PMID:22516612
- CHMP4B: enables, IPI with CHMP4B PMID:16730941; IPI with CHMP4B PMID:18209100; IPI with CHMP4B PMID:19523902
- LYAR: enables, IPI with LYAR PMID:32296183
- ASMT: enables, IPI with ASMT PMID:22775292
- MAPK3: enables, IPI with MAPK3 PMID:16627622; IPI with MAPK3 PMID:22307056
- MITD1: enables, IPI with MITD1 PMID:23015756; IPI with MITD1 PMID:23045692; IPI with MITD1 PMID:32296183
- MAP3K11: enables, IPI with MAP3K11 PMID:9829970
- MAPK1: enables, IPI with MAPK1 PMID:16627622; IPI with MAPK1 PMID:26267534; IEA
- EIF2AK2: enables, IPI with EIF2AK2 PMID:16373505
- CXADR: enables, IDA PMID:14978041
- FSD1: enables, IPI with FSD1 PMID:12154070
- CLDN10: enables, IDA PMID:28028216; ISS
- IKBKB: enables, IPI with IKBKB PMID:16319058; IPI with IKBKB PMID:21423167; IPI with IKBKB PMID:23776406
- CIDEB: enables, IPI with CIDEB PMID:12595532; IPI with CIDEB PMID:32296183
- DEUP1: enables, IPI with DEUP1 PMID:25416956; IPI with DEUP1 PMID:32296183
- TTN: enables, IPI with TTN PMID:16407954; IPI with TTN PMID:16962974; IPI with TTN PMID:23414517; IPI with TTN PMID:9804419
- TLE1: enables, IPI with TLE1 PMID:24596249
- CD300LF: enables, IPI with CD300LF PMID:20959446; IPI with CD300LF PMID:22291008; IPI with CD300LF PMID:29051512
- KRTAP10-5: enables, IPI with KRTAP10-5 PMID:25416956
- LMO2: enables, IPI with LMO2 PMID:32296183
- MAGED1: enables, IPI with MAGED1 PMID:25416956; IPI with MAGED1 PMID:32296183
- GBP2: enables, IPI with GBP2 (occurs in perinuclear region of cytoplasm) PMID:21151871
- BNIP3: enables, IPI with BNIP3 PMID:10381623; IPI with BNIP3 PMID:16189514; IPI with BNIP3 PMID:25416956; IPI with BNIP3 PMID:27107012; 2 more
- NME1: enables, IPI with NME1 PMID:10602478; IPI with NME1 PMID:16189514; IPI with NME1 PMID:17314099; IPI with NME1 PMID:25416956; 4 more
- AXIN1: enables, IPI with AXIN1 PMID:10811618; IPI with AXIN1 PMID:16169070; IPI with AXIN1 PMID:21245303; ISS; 2 more
- GHSR: enables, IPI with GHSR PMID:27129257; IPI with GHSR PMID:29876881
- PSMC6: enables, IPI with PSMC6 PMID:25416956; IPI with PSMC6 PMID:32296183
- RRM1: enables, IPI with RRM1 PMID:17726094; IPI with RRM1 PMID:21336276; IPI with RRM1 PMID:25416956
- MNS1: enables, IDA PMID:22396656
- MAFG (MAF bZIP transcription factor G): enables, IPI with MAFG PMID:20102225; IPI with MAFG PMID:23661758
- SMARCB1: enables, IPI with SMARCB1 PMID:27229929; IPI with SMARCB1 PMID:30108113
- FOXP1: enables, IPI with FOXP1 (occurs in nucleus) PMID:25609649; IPI with FOXP1 (occurs in nucleus) PMID:25853299; IPI with FOXP1 (occurs in nucleus) PMID:26647308
- F11: enables, IPI with F11 PMID:16699514; IPI with F11 PMID:17884987
- HSP90AA1: enables, IPI with HSP90AA1 PMID:16169070; IPI with HSP90AA1 PMID:21360678; IPI with HSP90AA1 PMID:21460846; IPI with HSP90AA1 PMID:25036637; 3 more
- TP53: enables, IPI with TP53 PMID:10876243; IPI with TP53 PMID:14759370; IPI with TP53 PMID:14985081; IPI with TP53 PMID:15629713; 20 more
- IAPP: enables, IPI with IAPP PMID:17640888; IPI with IAPP PMID:18408164; IPI with IAPP PMID:21130765; IDA PMID:22944668; 4 more
- GUCA1C: enables, IDA PMID:35328663
- SNRPA (small nuclear ribonucleoprotein polypeptide A): enables, IPI with SNRPA PMID:16189514; IPI with SNRPA PMID:25416956; IPI with SNRPA PMID:31515488; IPI with SNRPA PMID:32296183
- HOOK2: enables, IPI with HOOK2 PMID:18799622
- LECT2: enables, IPI with LECT2 PMID:23352894
- IER5: enables, IDA PMID:26496226; IPI with IER5 PMID:26496226
- SACK1A: enables, IPI with SACK1A PMID:32296183
- CDC42BPA: enables, IPI with CDC42BPA PMID:11283256; IPI with CDC42BPA PMID:23414517
- IAH1: enables, IPI with IAH1 PMID:32296183
- IMPDH1: enables, IPI with IMPDH1 PMID:32296183
- STK3: enables, IPI with STK3 PMID:20562859; IPI with STK3 PMID:23972470
- ESCO1: enables, IPI with ESCO1 PMID:27112597
- KRTAP12-3: enables, IPI with KRTAP12-3 PMID:32296183
- NQO1: enables, IPI with NQO1 PMID:25143260
- GRAMD2B: enables, IPI with GRAMD2B PMID:25416956; IPI with GRAMD2B PMID:32296183
- DAPK2: enables, IPI with DAPK2 PMID:10629061; IPI with DAPK2 PMID:11230133
- INHBA (inhibin subunit beta A): enables, IPI with INHBA PMID:2575216
- TLR10: enables, IPI with TLR10 PMID:15728506; IPI with TLR10 PMID:23155421
- DFFB: enables, IPI with DFFB PMID:11371636
- B4GALT1: enables, IPI with B4GALT1 PMID:7744867
- FOXO4: enables, IPI with FOXO4 PMID:25609649
- SPTBN5: enables, IDA PMID:23704327; IEA
- AFG2B: enables, IPI with AFG2B PMID:38554706
- PRPSAP1: enables, IPI with PRPSAP1 PMID:16189514; IPI with PRPSAP1 PMID:19447967; IPI with PRPSAP1 PMID:32296183
- RB1: enables, IPI with RB1 PMID:16360038; IPI with RB1 PMID:8288605
- RUVBL2: enables, IDA PMID:10966108; IPI with RUVBL2 PMID:10966108; IPI with RUVBL2 PMID:21988832; IPI with RUVBL2 PMID:22748767
- TP73: enables, IPI with TP73 PMID:10373484; IPI with TP73 PMID:19815500; IPI with TP73 PMID:22340593; IPI with TP73 PMID:22474346
- LRRK2: enables, IPI with LRRK2 (occurs in plasma membrane) PMID:16321986; IPI with LRRK2 (occurs in plasma membrane) PMID:18230735; IPI with LRRK2 (occurs in plasma membrane) PMID:18397888; IPI with LRRK2 (occurs in plasma membrane) PMID:19712061; 15 more
- DVL1: enables, IPI with DVL1 PMID:10330181
- TRIM72: enables, IPI with TRIM72 PMID:32296183
- CLDN11: enables, IMP PMID:30734065; ISS
- TNF: enables, IDA PMID:14512626; IPI with TNF PMID:19838188; IPI with TNF PMID:23815148; IPI with TNF PMID:2922050
- BCL2L1: enables, IPI with BCL2L1 PMID:15131699; IPI with BCL2L1 PMID:21856303
- TRIM68: enables, IPI with TRIM68 PMID:32296183
- TERT: enables, IPI with TERT PMID:23474713
- CTBP1: enables, IPI with CTBP1 PMID:21988832; IPI with CTBP1 PMID:24722188; IPI with CTBP1 PMID:25416956; IPI with CTBP1 PMID:27107012; 2 more
- GOLGA2: enables, IPI with GOLGA2 PMID:27107012; IPI with GOLGA2 PMID:29568061
- CALHM2: enables, IPI with CALHM2 PMID:31776515
- TRPM4: enables, IPI with TRPM4 PMID:29211723; IPI with TRPM4 PMID:29217581
- APOBEC3F: enables, IPI with APOBEC3F PMID:23685212
- FGFR3: enables, IPI with FGFR3 PMID:14732692; IPI with FGFR3 PMID:23972473; IPI with FGFR3 PMID:24120763
- NHERF1: enables, IPI with NHERF1 PMID:19446522; IPI with NHERF1 PMID:34189428
- PRDX5: enables, IPI with PRDX5 PMID:15046979
- CAMK2A: enables, IPI with CAMK2A PMID:20668654; IPI with CAMK2A PMID:21884935
- BCHE: enables, IPI with BCHE PMID:17660298; IPI with BCHE PMID:20883446; IPI with BCHE PMID:21059932; IPI with BCHE PMID:22726956
- CTAG1A: enables, IPI with UniProtKB:P78358 PMID:32296183
- HNRNPU: enables, IDA PMID:28622508
- UGT1A9: enables, IPI with UGT1A9 PMID:27025983
- KARS1: enables, IPI with KARS1 PMID:18272479; IPI with KARS1 PMID:21536907; IPI with KARS1 PMID:24212136
- PRKN: enables, IPI with PRKN PMID:21694720
- KCNMA1: enables, IPI with KCNMA1 PMID:20574420
- FHIT: enables, IPI with FHIT PMID:16189514; IPI with FHIT PMID:18077326; IPI with FHIT PMID:24722188; IPI with FHIT PMID:25416956; 5 more
- WRAP53: enables, IPI with WRAP53 PMID:21072240
- TNNT2: enables, IPI with TNNT2 PMID:32296183
- ATF4: enables, IPI with ATF4 PMID:16343488; IPI with ATF4 PMID:23661758
- RILPL2 (Rab interacting lysosomal protein like 2): enables, IPI with RILPL2 PMID:16189514; IPI with RILPL2 PMID:32017888
- ACOT12: enables, IPI with ACOT12 PMID:32296183
- UBQLN2: enables, IPI with UBQLN2 PMID:32296183
- NTSR1 (neurotensin receptor 1): enables, IPI with NTSR1 PMID:17620610; IEA
- VDAC1: enables, IPI with VDAC1 PMID:18832158
- CASP8 (caspase 8): enables, IPI with CASP8 PMID:16169070; IPI with CASP8 PMID:17170703
- CRYAB: enables, IPI with CRYAB (occurs in nucleus) PMID:12601044; IPI with CRYAB PMID:16303126; IPI with CRYAB (occurs in nucleus) PMID:18330356; IPI with CRYAB (occurs in nucleus) PMID:19651604; 8 more
- PIK3CG: enables, IPI with PIK3CG PMID:20562859; IPI with PIK3CG PMID:23824069
- MON2: enables, IPI with MON2 PMID:31324769
- STK10: enables, IPI with STK10 PMID:18239682
- ESYT1: enables, IPI with ESYT1 PMID:23791178; IPI with ESYT1 PMID:27065097
- SNCAIP: enables, IPI with SNCAIP PMID:19762560
- BORCS6 (BLOC-1 related complex subunit 6): enables, IPI with BORCS6 PMID:32296183
- LCK: enables, IPI with LCK PMID:17118402; IPI with LCK PMID:24463463
- CEP290: enables, IPI with CEP290 PMID:18723859
- MAFB: enables, IPI with MAFB PMID:20102225; IPI with MAFB PMID:20211142; IPI with MAFB PMID:23661758; IEA
- TRIM62: enables, IPI with TRIM62 PMID:32296183
- SRGAP2: enables, IPI with SRGAP2 PMID:20810653; IPI with SRGAP2 PMID:26365803
- GAS7: enables, IPI with GAS7 PMID:32296183
- LCE1E: enables, IPI with LCE1E PMID:32296183
- NUDT21: enables, IPI with NUDT21 PMID:16189514; IPI with NUDT21 PMID:20479262; IDA PMID:20695905; IPI with NUDT21 PMID:25416956; 1 more
- CBS: enables, IPI with CBS PMID:16189514; IPI with CBS PMID:19447967; IPI with CBS PMID:21900206; IPI with CBS PMID:25416956; 2 more
- ULK1: enables, IPI with ULK1 PMID:20562859; IPI with ULK1 PMID:23524951
- TRIM41: enables, IPI with TRIM41 PMID:22493164; IPI with TRIM41 PMID:25416956; IPI with TRIM41 PMID:32296183
- RBM10: enables, IPI with RBM10 PMID:22365833
- WHRN: enables, IPI with WHRN PMID:36115835; IEA
- UPP2: enables, IPI with UPP2 PMID:21855639; IPI with UPP2 PMID:25416956; IPI with UPP2 PMID:26871637; IPI with UPP2 PMID:29892012; 2 more
- TCERG1: enables, IPI with TCERG1 PMID:17060612
- CEP170P1: enables, IPI with UniProtKB:Q96L14 PMID:16189514; IPI with UniProtKB:Q96L14 PMID:19447967; IPI with UniProtKB:Q96L14 PMID:20360068
- PARK7: enables, IPI with PARK7 PMID:15502874; IPI with PARK7 PMID:15983381; IPI with PARK7 PMID:24947010
- STX1A: enables, IPI with STX1A PMID:24722188; IPI with STX1A PMID:32296183
- SFN: enables, IPI with SFN PMID:15778465; IPI with SFN PMID:32296183; IPI with SFN PMID:36931259; IEA
- GGPS1: enables, IPI with GGPS1 PMID:25416956; IPI with GGPS1 PMID:31515488; IPI with GGPS1 PMID:32296183
- NAB2: enables, IPI with NAB2 PMID:25416956; IPI with NAB2 PMID:32296183
- SQSTM1: enables, IPI with SQSTM1 PMID:16169070; IPI with SQSTM1 PMID:20562859; IPI with SQSTM1 PMID:21900206; IPI with SQSTM1 PMID:25416956; 3 more
- CD53: enables, IPI with CD53 PMID:32296183
- CCDC6: enables, IPI with CCDC6 PMID:32296183
- GBP1: enables, IPI with GBP1 PMID:16511497; IPI with GBP1 PMID:21151871; IPI with GBP1 PMID:22059445; IPI with GBP1 PMID:22607347
- ERCC4: enables, IPI with ERCC4 PMID:22483113
- SLK: enables, IPI with SLK PMID:18239682
- TYR: enables, IDA PMID:28842328; IEA
- SAV1: enables, IPI with SAV1 PMID:16930133; IPI with SAV1 PMID:17517604
- FLNC: enables, IPI with FLNC PMID:15642266
- PAK1: enables, IPI with PAK1 PMID:17389360; IPI with PAK1 PMID:22153498
- FECH: enables, IPI with FECH PMID:17261801; IPI with FECH PMID:30765471
- NOL12: enables, IPI with NOL12 PMID:32296183
- SF1: enables, IPI with SF1 (occurs in nucleus) PMID:22365833; IPI with SF1 (occurs in nucleus) PMID:26420826
- TNK2: enables, IPI with TNK2 PMID:16472662; IPI with TNK2 PMID:25416956
- SNCA: enables, IPI with SNCA (occurs in cytoplasm; occurs in Lewy body; occurs in cytosol; occurs in vesicle) PMID:15502874; IPI with SNCA (occurs in cytoplasm; occurs in Lewy body; occurs in cytosol; occurs in vesicle) PMID:16330551; IPI with SNCA (occurs in cytoplasm; occurs in Lewy body; occurs in cytosol; occurs in vesicle) PMID:16764865; IPI with SNCA PMID:18550842; 22 more
- PANX1: enables, IPI with PANX1 PMID:32231289; IPI with PANX1 PMID:32494015
- LDLR: enables, IPI with LDLR PMID:26526611
- GMEB2: enables, IPI with GMEB2 PMID:32296183
- HSPB1: enables, IPI with HSPB1 PMID:11003656; IPI with HSPB1 PMID:15581903; IMP PMID:20178975; IPI with HSPB1 PMID:22365833; 4 more
- THAP4: enables, IPI with THAP4 PMID:21387410; IPI with THAP4 PMID:32296183
- SNX16: enables, IPI with SNX16 PMID:12813048
- PRNP: enables, IPI with PRNP PMID:16286452; IPI with PRNP PMID:18025469; IPI with PRNP PMID:18436646; IPI with PRNP PMID:19204296; 8 more
- ATF2: enables, IPI with ATF2 PMID:16511568; IPI with ATF2 PMID:23661758
- TNFSF14: enables, IPI with TNFSF14 PMID:25087510
- FOXJ2: enables, IPI with FOXJ2 PMID:25609649
- BTBD3: enables, IPI with BTBD3 PMID:32296183
- ADARB1: enables, IPI with ADARB1 PMID:32296183
- CASTOR1: enables, IPI with CASTOR1 PMID:25416956; IDA PMID:26972053; IPI with CASTOR1 PMID:26972053; IPI with CASTOR1 PMID:32296183; 1 more
- ITLN1: enables, IPI with ITLN1 PMID:26148048
- BCL2L2: enables, IPI with BCL2L2 PMID:22000515
- HCFC1: enables, IPI with HCFC1 PMID:12670868
- CARD17P: enables, IDA PMID:15383541
- CEBPA: enables, IPI with CEBPA PMID:20102225; IPI with CEBPA PMID:23661758; IEA
- MAP2K6: enables, IPI with MAP2K6 PMID:19141286
- EIF3J: enables, IPI with EIF3J PMID:32296183
- GBP4: enables, IPI with GBP4 PMID:21151871
- TRAF2: enables, IPI with TRAF2 PMID:16189514; IPI with TRAF2 PMID:20562859; IPI with TRAF2 PMID:25416956; IPI with TRAF2 PMID:30561431; 5 more
- RNF135: enables, IPI with RNF135 PMID:25416956; IPI with RNF135 PMID:32296183
- FAM161A: enables, IDA PMID:22791751; IPI with FAM161A PMID:25416956; IPI with FAM161A PMID:32296183
- CAT: enables, IPI with CAT PMID:21976670; IPI with CAT PMID:21988832; IPI with CAT PMID:29568061
- TTR: enables, IPI with TTR PMID:19861125; IPI with TTR PMID:21422279; IPI with TTR PMID:21740906; IPI with TTR PMID:21777382; 3 more
- TRIM5: enables, IPI with TRIM5 PMID:17156811; IPI with TRIM5 PMID:22493164; IPI with TRIM5 PMID:22829933; IEA
- GIMAP7: enables, IPI with GIMAP7 PMID:23454188
- TOR2A: enables, IPI with TOR2A PMID:20015956; IEA
- BRCA2: enables, IPI with BRCA2 PMID:21601571; IPI with BRCA2 PMID:25282148
- CEP135: enables, IDA PMID:27477386
- RELA: enables, IPI with RELA PMID:10498867; IPI with RELA PMID:8246997; IDA PMID:9437432; IEA
- KHDRBS1: enables, IDA PMID:10332027; IDA PMID:10749975; IPI with KHDRBS1 (occurs in nucleus) PMID:20186123; IPI with KHDRBS1 (occurs in nucleus) PMID:22365833; 3 more
- NECAB2: enables, IPI with NECAB2 PMID:25416956; IPI with NECAB2 PMID:27107012; IPI with NECAB2 PMID:32296183
- CTNNA1: enables, IPI with CTNNA1 PMID:23292143; IEA
- TLR2 (toll like receptor 2): enables, IPI with TLR2 PMID:23155421
- RAB3IL1: enables, IPI with RAB3IL1 PMID:16189514; IPI with RAB3IL1 PMID:25416956; IPI with RAB3IL1 PMID:31515488
- USH1G: enables, IPI with USH1G PMID:20142502; IEA
- TYROBP: enables, IPI with TYROBP PMID:20890284
- MEP1B: enables, IPI with MEP1B PMID:22988105; IPI with MEP1B PMID:27180358
- ZNHIT6: enables, IPI with ZNHIT6 PMID:17636026
- SMUG1: enables, IPI with SMUG1 PMID:32296183
- ESRRG: enables, IPI with ESRRG PMID:32296183
- PADI4: enables, IPI with PADI4 PMID:15247907
- ZNF618: enables, IPI with ZNF618 PMID:32296183
- MEFV: enables, IPI with MEFV PMID:17964261; IPI with MEFV PMID:22829933; IPI with MEFV PMID:25006247
- KATNAL1: enables, IPI with KATNAL1 PMID:25416956; IPI with KATNAL1 PMID:32296183
- FHOD1: enables, IPI with FHOD1 PMID:18239683; IPI with FHOD1 PMID:18786395
- NRP2: enables, IPI with NRP2 PMID:25752543
- TRIM32 (tripartite motif containing 32): enables, IPI with TRIM32 PMID:22493164; IPI with TRIM32 PMID:25416956; IPI with TRIM32 PMID:32296183; IEA
- BANF1: enables, IPI with BANF1 PMID:16155580; IEA
- IGF1R: enables, IPI with IGF1R PMID:11448933; IPI with IGF1R PMID:17586502; IPI with IGF1R PMID:21645859
- SAT1: enables, IPI with SAT1 PMID:16189514; IPI with SAT1 PMID:16455797; IPI with SAT1 PMID:25416956
- STC1: enables, IPI with STC1 PMID:26195635
- CEP104: enables, IPI with CEP104 PMID:32453716
- IGF2R: enables, IPI with IGF2R PMID:22681933
- IL6: enables, IPI with IL6 PMID:8702737
- AHCYL1: enables, IPI with AHCYL1 PMID:25416956; IPI with AHCYL1 PMID:32296183
- NOTCH1: enables, IPI with NOTCH1 PMID:16738328
- CRYBB2 (crystallin beta B2): enables, IPI with CRYBB2 PMID:16319073; IPI with CRYBB2 PMID:17662718; IEA
- PRPF3: enables, IPI with PRPF3 PMID:22365833
- TRIM8: enables, IPI with TRIM8 PMID:22493164; IPI with TRIM8 PMID:22829933
- SUMF1: enables, IPI with SUMF1 PMID:15962010; IEA
- VEGFA: enables, IPI with VEGFA PMID:12207021; IPI with VEGFA PMID:1312256; IPI with VEGFA PMID:22897854; IPI with VEGFA PMID:25132001
- ANXA2: enables, IPI with ANXA2 PMID:18799458; IPI with ANXA2 PMID:26812398
- PFKL: enables, IPI with PFKL PMID:25416956; IPI with PFKL PMID:6444721; IEA
- SETX: enables, IPI with SETX PMID:24244371
- ATP6V1C2: enables, IPI with ATP6V1C2 PMID:21356312
- SEPTIN4: enables, IPI with SEPTIN4 PMID:17105210
- MIS18A: enables, IPI with MIS18A PMID:32296183
- ITGA2B (integrin subunit alpha 2b): enables, IPI with ITGA2B PMID:11606749; IPI with ITGA2B PMID:14681217; IPI with ITGA2B PMID:15067009
- CCDC125: enables, IPI with CCDC125 PMID:32296183
- KRAS (KRas proto-oncogene, GTPase): enables, IPI with KRAS PMID:26051715
- IFIH1: enables, IPI with IFIH1 PMID:22160685; IDA PMID:23090998; IPI with IFIH1 PMID:25865883; IDA (has input ATP; has input double-stranded RNA) PMID:30449722; 1 more
- VIL1: enables, IPI with VIL1 PMID:17606613
- MYOM1: enables, IPI with MYOM1 PMID:18059477; IPI with MYOM1 PMID:22347812; IEA
- CEP20 (centrosomal protein 20): enables, IPI with CEP20 PMID:20551181; IPI with CEP20 PMID:31837246
- SUPV3L1: enables, IPI with SUPV3L1 PMID:19509288; IPI with SUPV3L1 PMID:39251607
- SEPTIN1: enables, IPI with SEPTIN1 PMID:16189514; IPI with SEPTIN1 PMID:25416956; IPI with SEPTIN1 PMID:32296183
- LZTFL1: enables, IPI with LZTFL1 PMID:22072986; IPI with LZTFL1 PMID:25416956; IPI with LZTFL1 PMID:27107012; IPI with LZTFL1 PMID:32296183
- CLDN2: enables, IDA PMID:36008380; ISS; IEA
- ATG101: enables, IPI with ATG101 PMID:20562859
- PRMT8: enables, IPI with PRMT8 PMID:16189514; IPI with PRMT8 PMID:19060904; IPI with PRMT8 PMID:23455924; IPI with PRMT8 PMID:25416956; 2 more
- LY6G5C (lymphocyte antigen 6 family member G5C): enables, IDA PMID:17008713; IEA
- KCTD7: enables, IPI with KCTD7 PMID:32296183; IEA
- PDE9A: enables, IPI with PDE9A PMID:26871637
- CREB3L3 (cAMP responsive element binding protein 3 like 3): enables, IPI with CREB3L3 PMID:20102225; IPI with CREB3L3 PMID:23661758
- DDX39B: enables, IPI with DDX39B PMID:14667819; IPI with DDX39B PMID:32296183
- CHAF1A: enables, IPI with CHAF1A PMID:16826239
- SP100 (SP100 nuclear body protein): enables, IPI with SP100 PMID:27107012; IPI with SP100 PMID:32296183; IPI with SP100 PMID:9636146; IPI with SP100 PMID:9636147
- AKR7A3: enables, IPI with AKR7A3 PMID:16189514; IPI with AKR7A3 PMID:25416956; IPI with AKR7A3 PMID:31515488; IPI with AKR7A3 PMID:32296183
- MFF: enables, IPI with MFF PMID:18353969; IPI with MFF PMID:32296183
- CSNK2B (casein kinase 2 beta): enables, IPI with CSNK2B PMID:10094392; IPI with CSNK2B PMID:14667819; IPI with CSNK2B PMID:21282530; IPI with CSNK2B PMID:21988832; 2 more
- PGR: enables, IPI with PGR PMID:17277083; IPI with PGR PMID:24909783
- HOOK3 (hook microtubule tethering protein 3): enables, IPI with HOOK3 PMID:18799622
- APCS: enables, IPI with APCS PMID:19372378; IPI with APCS PMID:22396542; IPI with APCS PMID:23850452
- DNM1: enables, IPI with DNM1 PMID:20428113; IPI with DNM1 PMID:20700106; IPI with DNM1 PMID:21927000; IPI with DNM1 PMID:21962517; 2 more
- SLC30A2: enables, IDA PMID:22733820; IPI with SLC30A2 (occurs in intracellular vesicle; occurs in lysosome) PMID:25657003
- MYC: enables, IPI with MYC PMID:25609649; IPI with MYC PMID:9184233
- TRIM4: enables, IPI with TRIM4 PMID:17156811
- ATL1: enables, IDA PMID:14506257; IPI with ATL1 PMID:21220294; IPI with ATL1 PMID:21368113; IPI with ATL1 PMID:22802620; 1 more

Genes annotated directly: enables, IEA (245):
ABCB10, ABCD3, ACAT1, ACHE, ACTN1, ACTN4, ACVR2A, ACY3, ADIPOQ, ADIPOR1, ADIPOR2, AMOTL2, ANO6, APAF1, ARID3A, ASCL1, ASGR1, BECN1, BHLHA15, C10orf88, C1QL2, C1QL3, C1QL4, C1QTNF1, C1QTNF2,
CBLL1, CBLN1, CCDC91, CCT7, CD2, CD38, CDH13, CDH2, CDH8, CEBPB, CEBPD, CEBPE, CEBPG, CEP57, CEP72, CGAS, CHKA, CLCC1, CLPP, CNKSR2, COL23A1, COL2A1, CORO1A, CPOX, CPT1A,
CRYBA2, CTNNA2, CTSC, CTSE, CTSH, CUL3, DACT3, DDX21, DESI1, DIAPH1, DLK2, DMBX1, DMRT2, DMRTA1, DMRTA2, DMRTC2, DUT, DYNC1LI2, DYNLL1, DYNLL2, DYNLRB1, E2F8, EHD2, EMSY, ENO2,
EPHA4, EPHB2, EPM2A, EPS15, ERFE, FAAH, FASN, FGFR1OP2, FOXP3, GABPB2, GABRR1, GATA3, GDF6, GDF7, GGN, GIT1, GJB1, GJC3, GPR139, GREM2, GRIA1, GRID1, GRID2, GRIK2, GUCY2D,
GUCY2F, HCN1, HELT, HES1, HEY2, HGS, HLCS, HNF1A, HNF1B, HSF2, HSF4, HTR3A, KASH5, KCTD16, KCTD18, KCTD19, KCTD20, KCTD4, KCTD8, KEAP1, KLRK1, LACTB, LDB1, LRRC41, MAP1S,
MARCKS, MBD2, MCOLN2, MDH2, MESD, MID1IP1, MIXL1, MPST, MTMR2, MYCBP2, MYOM3, MYPOP, MZF1, NAXE, NLGN2, NPM1, NPM2, NPR2, NR3C1, NR4A1, NRBP1, NRN1, NRN1L, NUP35, NUP58,
OLFML2A, OLFML2B, OLIG2, OTC, OXCT1, P2RX1, P2RX5, PACSIN1, PAFAH1B2, PCSK1, PDZD7, PIK3AP1, PLD6, PLEC, PLIN5, PLVAP, PLXNA2, POLG2, POU2F3, PRDX1, PRDX4, PRKG2, PRRC1, PRTG, PTPRE,
PYCR3, RAB9A, RAB9B, RAG1, RBPMS, RELB, RNF151, RNF17, RRM2, S100A16, S100A5, S100A6, S100P, S100Z, SBF2, SFTPD, SGTB, SLC16A1, SLC1A1, SLC22A1, SLC26A5, SLC27A1, SLC34A1, SLC40A1, SLC8B1,
SMPD3, SPAG9, SPATA24, SUDS3, SYN1, SYN2, SYP, SYT1, SYT10, SYT14, SYT16, SYT9, TAMALIN, TBK1, TENM4, TFAP2E, TIMELESS, TMEM190, TMEM38A, TMEM38B, TNFSF11, TNN, TPD52, TPRG1L, TREX1,
TRIM37, TRPM8, TRPV6, TSSK4, TTK, TWIST1, TYRP1, UBE2G2, USH2A, USP2, VASP, VEGFD, VTN, VWA1, WNT3A, YIPF6, ZBTB7B, ZKSCAN1, ZNF215, ZNRD2

Genes annotated directly: enables, ISS (34):
- ATP5IF1 (ATP synthase inhibitory factor subunit 1)
- CCR2 (C-C motif chemokine receptor 2)
- CLDN12 (claudin 12)
- CLDN14 (claudin 14)
- CLDN15 (claudin 15)
- CLDN17 (claudin 17)
- CLDN18 (claudin 18)
- CLDN20 (claudin 20)
- CLDN22 (claudin 22)
- CLDN23 (claudin 23)
- CLDN4 (claudin 4)
- CLDN5 (claudin 5)
- CLDN6 (claudin 6)
- CLDN7 (claudin 7)
- CLDN8 (claudin 8)
- CLDN9 (claudin 9)
- DPAGT1 (dolichyl-phosphate N-acetylglucosaminephosphotransferase 1)
- DPYS (dihydropyrimidinase)
- IVD (isovaleryl-CoA dehydrogenase)
- KCNK2 (potassium two pore domain channel subfamily K member 2)
- NLGN1 (neuroligin 1)
- PCDHA4 (protocadherin alpha 4)
- PCDHA7 (protocadherin alpha 7)
- PCDHB6 (protocadherin beta 6)
- PCDHB8 (protocadherin beta 8)
- PCM1 (pericentriolar material 1)
- RDH16 (retinol dehydrogenase 16)
- REST (RE1 silencing transcription factor)
- SDK1 (sidekick cell adhesion molecule 1)
- SLAMF8 (SLAM family member 8)
- TPM1 (tropomyosin 1)
- TPM4 (tropomyosin 4)
- TRPM5 (transient receptor potential cation channel subfamily M member 5)
- VSTM2A (V-set and transmembrane domain containing 2A)

Genes annotated directly: enables, ISS; IEA (17):
PLN, SANBR, SYT11, GPR62, DPYSL3, HAND1, GIPC1, PLCB1, STXBP1, PAFAH1B1, SLC6A4, UHRF1, SHANK1, RGMB, P2RX7, PKD2L1, KIRREL2

Shown not to apply (1):
- RIT2 (Ras like without CAAX 2): enables, IDA PMID:21957239
